ocular albinism 1
Mus musculus, Rat Genome Database disease ontology annotations

An eye disease that is characterized by reduced pigmentation of the iris and the resulting impairment of visual acuity without significantly affecting the color of skin or hair and has material basis in mutation in the GPR143 gene that encodes segments of the melanosomes that stores melanin.

Identifier: DOID:0050633
Synonyms: Nettleship-Falls type ocular albinism; OA1; ocular albinism; Ocular Albinism Type 1; ocular albinism type I
Parent terms: is a Albinism
Child terms with annotated genes: ocular albinism with sensorineural deafness (1)
Evidence codes: IAGP association of genotype and phenotype; ISO sequence orthology

Genes annotated directly (13):
- Champ1 (chromosome alignment maintaining phosphoprotein 1): ISO from ClinVar
- Dct (dopachrome tautomerase): ISO from ClinVar PMID:25741868
- Frmd7 (FERM domain containing 7): ISO from ClinVar PMID:25741868
- Gpr143 (G protein-coupled receptor 143): IAGP from MouseDO; ISO from CTD; ISO from OMIM; 1 more
- Mthfr (methylenetetrahydrofolate reductase): ISO from ClinVar
- Oca2 (oculocutaneous albinism II): ISO from ClinVar PMID:12713581
- Rab27a (RAB27A, member RAS oncogene family): ISO from ClinVar PMID:10835631
- Slc24a5 (solute carrier family 24, member 5): IAGP from MouseDO; ISO from ClinVar PMID:16199547
- Slc45a2 (solute carrier family 45, member 2): ISO from ClinVar PMID:14961451
- Ticam1 (TIR domain containing adaptor molecule 1): ISO from ClinVar PMID:25741868
- Ttn (titin): ISO from ClinVar PMID:25741868
- Tyr (tyrosinase): ISO from ClinVar PMID:13680365; ISO PMID:7704033
- Tyrp1 (tyrosinase-related protein 1): ISO from ClinVar PMID:25741868

Further genes annotated to more specific terms (1):
Mitf
